SRRM2 (Homo sapiens): relations recorded in curated interaction databases (part 2 of 2)

SRRM2 interacts with PABPC1 (IntAct/BioGRID) [PMID 26184334, 28877994, 29395067]; PABPC3 (IntAct) [PMID 26184334]; PABPC4 (IntAct) [PMID 26184334]; PABPC5 (BioGRID) [PMID 33961781]; PACSIN2 (IntAct) [PMID 28877994]; PAFAH1B1 (BioGRID) [PMID 37689310]; PAGE4 (BioGRID) [PMID 32698014]; PAICS (IntAct) [PMID 28877994]; PAIP1 (BioGRID) [PMID 33961781]; PALM (IntAct) [PMID 28877994]; PALM2AKAP2 (IntAct) [PMID 28877994]; PALM3 (IntAct) [PMID 28877994]; PALS1 (IntAct) [PMID 28877994]; PAN2 (BioGRID) [PMID 23398456]; PATL1 (IntAct) [PMID 28877994]; PAWR (IntAct) [PMID 28877994]; PAXIP1 (BioGRID) [PMID 22990118]; PBXIP1 (IntAct) [PMID 28877994]; PCBP1 (IntAct) [PMID 28877994]; PCBP2 (IntAct) [PMID 28877994]; PCNA (IntAct) [PMID 28877994]; PCYT1A (IntAct) [PMID 28877994]; PDHA1 (IntAct) [PMID 28877994]; PDHB (BioGRID) [PMID 16159877]; PDLIM1 (IntAct) [PMID 28877994].
SRRM2 interacts with PDLIM2 (IntAct) [PMID 28877994]; PES1 (IntAct/BioGRID) [PMID 28514442]; PFKFB2 (IntAct/BioGRID) [PMID 26496610]; PGD (IntAct) [PMID 28877994]; PGK1 (IntAct) [PMID 28877994]; PHB2 (IntAct) [PMID 28877994]; PHF5A (IntAct) [PMID 33509932]; PHGDH (IntAct) [PMID 28877994]; PHIP (BioGRID) [PMID 37689310]; PIAS1 (BioGRID) [PMID 34537242]; PICALM (IntAct) [PMID 28877994]; PIH1D1 (BioGRID) [PMID 28515276]; PIK3C2A (IntAct) [PMID 28877994]; PIN1 (BioGRID/HPRD) [PMID 16055720]; PINK1 (BioGRID) [PMID 31300519]; PIP4K2A (IntAct/BioGRID) [PMID 28514442, 33961781]; PLBD1 (IntAct) [PMID 28877994]; PLEC (BioGRID) [PMID 16159877]; PLEKHA4 (BioGRID) [PMID 31091453]; PLEKHA7 (IntAct) [PMID 28877994]; PLEKHG3 (IntAct) [PMID 28877994]; PLIN3 (IntAct) [PMID 28877994]; PLRG1 (IntAct) [PMID 28502770, 33509932]; PLS1 (IntAct) [PMID 28877994]; PLS3 (IntAct) [PMID 28877994].
SRRM2 interacts with PNN (BIND/IntAct/BioGRID/HPRD) [PMID 14578391, 16159877, 28514442, 28877994]; POC5 (IntAct) [PMID 35709258]; POLDIP2 (IntAct) [PMID 28877994]; POLR1G (BioGRID) [PMID 34079125]; POLR2C (BioGRID) [PMID 34079125]; PON2 (IntAct) [PMID 28877994]; POTEE (IntAct) [PMID 28877994]; PPA1 (IntAct) [PMID 28877994]; PPIE (BioGRID) [PMID 27684187]; PPIL1 (IntAct/BioGRID) [PMID 16159877, 28502770]; PPIL2 (IntAct) [PMID 33509932]; PPL (IntAct) [PMID 28877994]; PPM1G (BioGRID) [PMID 24981860, 35831314]; PPME1 (IntAct) [PMID 28877994]; PPP1CA (IntAct) [PMID 28877994]; PPP1CB (IntAct) [PMID 28877994]; PPP1CC (BioGRID) [PMID 30344098]; PPP1R12A (IntAct) [PMID 28877994]; PPP1R9B (IntAct) [PMID 28877994]; PPP2CB (IntAct) [PMID 28877994]; PPP2R1A (IntAct) [PMID 28877994]; PPP4C (BioGRID) [PMID 16159877]; PPP4R2 (BioGRID) [PMID 16159877]; PRC1 (BioGRID) [PMID 31586073]; PRKACA (IntAct) [PMID 28877994].
SRRM2 interacts with PRKAG1 (IntAct) [PMID 28877994]; PRKN (BioGRID) [PMID 32929329, 35256949, 35509820, 35987950]; PRKRIP1 (IntAct) [PMID 28502770]; PRMT1 (IntAct) [PMID 28877994]; PRMT5 (IntAct) [PMID 28877994]; PRNP (BioGRID) [PMID 16159877]; PROCR (IntAct) [PMID 28877994]; PRP4K (IntAct/BioGRID) [PMID 23602568]; PRPF19 (IntAct/BioGRID) [PMID 16159877, 28502770]; PRPF3 (BioGRID) [PMID 22939629]; PRPF40A (BioGRID) [PMID 16159877, 26344197]; PRPF40B (BioGRID) [PMID 26344197]; PRPF6 (IntAct/BioGRID) [PMID 22365833, 22939629]; PRPF8 (IntAct/BioGRID) [PMID 26344197, 28502770, 28515276, 33509932, 34079125]; PRPSAP2 (IntAct) [PMID 28877994]; PRSS8 (IntAct) [PMID 28877994]; PSMC1 (BioGRID) [PMID 16159877]; PSMC4 (BioGRID) [PMID 16159877]; PSMC5 (IntAct/BioGRID) [PMID 16159877, 28877994]; PSMC6 (IntAct) [PMID 28877994]; PSMD11 (IntAct) [PMID 28877994]; PSMD13 (IntAct) [PMID 28877994]; PSMD6 (IntAct) [PMID 28877994]; PSMD7 (IntAct) [PMID 28877994]; PTBP1 (IntAct) [PMID 28877994].
SRRM2 interacts with PTK2 (IntAct/BioGRID) [PMID 32707033]; PTPN3 (IntAct/BioGRID) [PMID 27880917, 28330616]; PTPN4 (IntAct/BioGRID) [PMID 28330616]; PUF60 (BioGRID) [PMID 26344197, 33961781]; PURA (IntAct) [PMID 28877994]; PXK (IntAct/BioGRID) [PMID 32707033]; PYHIN1 (IntAct/BioGRID) [PMID 25665578]; PYM1 (BioGRID) [PMID 22939629]; QARS1 (IntAct) [PMID 28877994]; QPRT (IntAct) [PMID 28877994]; RAD18 (BioGRID) [PMID 16159877]; RAE1 (IntAct) [PMID 28877994]; RAI14 (IntAct) [PMID 28877994]; RALBP1 (IntAct) [PMID 28877994]; RALY (IntAct) [PMID 28877994]; RARS1 (IntAct) [PMID 28877994]; RASSF10 (IntAct/BioGRID) [PMID 24366813]; RBBP4 (BioGRID) [PMID 16159877]; RBBP5 (IntAct/BioGRID) [PMID 28877994, 37689310]; RBBP6 (BioGRID) [PMID 32460013]; RBM22 (IntAct) [PMID 28502770]; RBM25 (BioGRID) [PMID 22939629, 26344197]; RBM39 (BioGRID) [PMID 16051665, 16159877, 28302793, 35271311]; RBM4 (IntAct) [PMID 28877994]; RBM48 (IntAct) [PMID 33509932].
SRRM2 interacts with RBM7 (BioGRID) [PMID 16159877]; RBM8A (IntAct/BioGRID) [PMID 16159877, 22939629, 28502770]; RBMX (BioGRID) [PMID 16159877, 22939629]; RBMX2 (IntAct) [PMID 33509932]; RC3H1 (BioGRID) [PMID 26170170]; RCN1 (IntAct) [PMID 28877994]; RDX (IntAct) [PMID 28877994]; REPS1 (IntAct) [PMID 28877994]; RFC4 (IntAct) [PMID 28877994]; RIGI (BioGRID) [PMID 32513696]; RIN3 (IntAct) [PMID 32552912]; RIPK1 (IntAct/BioGRID) [PMID 31980649]; RNF113A (IntAct/BioGRID) [PMID 33509932, 34686315, 35819319]; RNF151 (BioGRID) [PMID 33961781]; RNF31 (BioGRID) [PMID 27545878]; RNF4 (BioGRID) [PMID 29180619]; RNGTT (BioGRID) [PMID 28675297]; RNH1 (IntAct) [PMID 28877994]; RNPS1 (IntAct/BioGRID) [PMID 17353931, 24981860, 26344197]; RP2 (IntAct) [PMID 28877994]; RPL10 (IntAct/BioGRID) [PMID 30021884]; RPL13A (IntAct) [PMID 26184334]; RPL14 (IntAct) [PMID 26184334]; RPL22 (BioGRID) [PMID 33961781]; RPL24 (IntAct) [PMID 26184334].
SRRM2 interacts with RPL4 (IntAct) [PMID 28877994]; RPL5 (IntAct) [PMID 28877994]; RPL6 (IntAct/BioGRID) [PMID 26344197, 28877994]; RPL7 (IntAct) [PMID 26184334]; RPL7A (BioGRID) [PMID 16159877]; RPLP0 (IntAct) [PMID 28877994]; RPN1 (IntAct) [PMID 28877994]; RPRD1B (IntAct) [PMID 28877994]; RPS13 (IntAct/BioGRID) [PMID 16159877, 26184334, 26344197]; RPS19 (BioGRID) [PMID 16159877]; RPS2 (BioGRID) [PMID 16159877]; RPS3 (IntAct) [PMID 26184334]; RPS3A (BioGRID) [PMID 16159877]; RPS4X (IntAct) [PMID 26184334]; RPS5 (BioGRID) [PMID 16159877]; RPS7 (BioGRID) [PMID 16159877]; RPS8 (IntAct) [PMID 26184334]; RPSA (IntAct) [PMID 28877994]; RRBP1 (IntAct) [PMID 28877994]; RSBN1L (IntAct/BioGRID) [PMID 28514442, 33961781]; RSPRY1 (IntAct) [PMID 28877994]; RTF1 (BioGRID) [PMID 26344197]; RTF2 (IntAct) [PMID 28877994]; RUVBL2 (BioGRID) [PMID 16159877]; SAFB (IntAct) [PMID 28877994].
SRRM2 interacts with SAP18 (BioGRID) [PMID 33961781]; SARNP (BioGRID) [PMID 22939629]; SART1 (BioGRID) [PMID 22939629]; SBDS (BioGRID) [PMID 22939629]; SCNM1 (IntAct) [PMID 33509932]; SCP2 (BioGRID) [PMID 22939629]; SDC4 (IntAct) [PMID 28877994]; SEC13 (IntAct) [PMID 28877994]; SEC23A (IntAct) [PMID 28877994]; SEC23B (IntAct) [PMID 28877994]; SEC24C (IntAct) [PMID 28877994]; SEH1L (IntAct) [PMID 28877994]; SEMA7A (IntAct) [PMID 28877994]; SEPHS1 (IntAct) [PMID 28877994]; SEPTIN2 (IntAct/BioGRID) [PMID 16159877, 22939629, 28877994]; SEPTIN7 (IntAct/BioGRID) [PMID 16159877, 28877994]; SEPTIN8 (BioGRID) [PMID 16159877]; SEPTIN9 (BioGRID) [PMID 16159877]; SERPINB1 (IntAct) [PMID 28877994]; SERPINH1 (IntAct) [PMID 28877994]; SET (IntAct) [PMID 28877994]; SETD1A (IntAct) [PMID 28877994]; SF1 (IntAct) [PMID 26420826, 28877994]; SF3A1 (BioGRID) [PMID 22939629, 35271311]; SF3A2 (IntAct/BioGRID) [PMID 17332742].
SRRM2 interacts with SF3B1 (IntAct/BioGRID) [PMID 22939629, 33509932, 35271311]; SF3B2 (IntAct/BioGRID) [PMID 16159877, 33509932]; SF3B3 (IntAct/BioGRID) [PMID 16159877, 22939629, 33509932]; SF3B4 (IntAct/BioGRID) [PMID 16159877, 22939629, 33509932]; SF3B5 (IntAct/BioGRID) [PMID 16159877, 33509932]; SF3B6 (IntAct) [PMID 33509932]; SFN (IntAct/BioGRID) [PMID 15778465]; SFPQ (IntAct/BioGRID) [PMID 16159877, 28877994]; SGF29 (IntAct) [PMID 28877994]; SGTA (IntAct) [PMID 28877994]; SH3GL1 (IntAct) [PMID 28877994]; SH3KBP1 (IntAct/BioGRID) [PMID 19531213, 28877994, 33961781]; SHKBP1 (IntAct) [PMID 28877994]; SIPA1L3 (IntAct) [PMID 28877994]; SIRT7 (BioGRID) [PMID 22586326]; SLBP (IntAct) [PMID 28877994]; SLC2A1 (IntAct) [PMID 28877994]; SLC2A3 (IntAct) [PMID 28877994]; SLC3A2 (IntAct) [PMID 28877994]; SLFN11 (BioGRID) [PMID 33536335]; SLU7 (IntAct/BioGRID) [PMID 16159877, 28502770]; SMARCC1 (BioGRID) [PMID 16159877]; SMN1 (IntAct) [PMID 28877994]; SMN2 (IntAct) [PMID 28877994]; SMPDL3B (IntAct) [PMID 28877994].
SRRM2 interacts with SMTN (IntAct) [PMID 28877994]; SNIP1 (IntAct/BioGRID) [PMID 22365833, 26186194, 28514442, 30404004, 33509932, 33961781]; SNRNP200 (IntAct/BioGRID) [PMID 26344197, 28502770, 33509932]; SNRNP40 (IntAct/BioGRID) [PMID 28502770, 33509932, 37689310]; SNRNP70 (IntAct/BioGRID) [PMID 28514442, 28877994, 29802200, 33961781, 35831314]; SNRPA (BioGRID) [PMID 35271311]; SNRPA1 (IntAct/BioGRID) [PMID 16159877, 22939629, 28502770, 35831314]; SNRPB (IntAct/BioGRID) [PMID 28502770, 33509932, 35271311]; SNRPB2 (IntAct/BioGRID) [PMID 22939629, 28502770]; SNRPC (BioGRID) [PMID 16159877, 22939629, 33961781, 35271311]; SNRPD1 (IntAct/BioGRID) [PMID 16159877, 28502770, 33509932]; SNRPD2 (IntAct/BioGRID) [PMID 16159877, 28502770, 33509932]; SNRPD3 (IntAct/BioGRID) [PMID 16159877, 28502770, 33509932]; SNRPE (IntAct) [PMID 28502770, 33509932]; SNRPF (IntAct/BioGRID) [PMID 16159877, 28502770, 33509932, 35271311]; SNRPG (IntAct) [PMID 28502770, 33509932]; SNW1 (IntAct/BioGRID) [PMID 20467437, 28502770, 28877994, 33509932]; SNX9 (IntAct) [PMID 28877994]; SON (BioGRID) [PMID 22939629]; SORBS1 (IntAct) [PMID 28877994]; SORBS2 (IntAct) [PMID 28877994]; SORBS3 (IntAct) [PMID 28877994]; SORD (IntAct) [PMID 28877994]; SOX15 (IntAct/BioGRID) [PMID 35140242]; SPECC1 (IntAct) [PMID 28877994].
SRRM2 interacts with SPECC1L (IntAct) [PMID 28877994]; SPINT1 (IntAct) [PMID 28877994]; SPTAN1 (IntAct) [PMID 28877994]; SPTBN1 (IntAct/BioGRID) [PMID 16159877, 28877994]; SQSTM1 (IntAct/BioGRID) [PMID 16159877, 28877994]; SRC (IntAct) [PMID 28877994]; SREK1IP1 (IntAct/BioGRID) [PMID 28514442]; SRP14 (BioGRID) [PMID 22939629]; SRPK1 (IntAct/BioGRID) [PMID 23602568, 25852190, 32707033]; SRPK2 (IntAct/BioGRID) [PMID 23602568, 26167880, 32707033, 33961781]; SRPK3 (IntAct/BioGRID) [PMID 23602568]; SRRM1 (IntAct/BioGRID/HPRD) [PMID 9531537, 10908574, 16055720, 16159877, 22939629, 26344197 and 2 more]; SRRT (IntAct) [PMID 28877994]; SRSF1 (BioGRID) [PMID 22939629, 33961781]; SRSF11 (BioGRID) [PMID 26344197, 33961781]; SRSF3 (BioGRID) [PMID 33961781]; SRSF4 (IntAct/BioGRID) [PMID 22365833, 33961781]; SRSF5 (BioGRID) [PMID 22939629, 26344197, 33961781]; SRSF6 (BioGRID) [PMID 33961781]; SRSF7 (BioGRID) [PMID 33961781]; SSB (IntAct) [PMID 28877994]; SSR1 (IntAct) [PMID 28877994]; SSRP1 (BioGRID) [PMID 35271311]; STAG2 (BioGRID) [PMID 22939629]; STARD10 (IntAct) [PMID 28877994].
SRRM2 interacts with STOML2 (IntAct) [PMID 28877994]; STON2 (IntAct) [PMID 28877994]; STRAP (IntAct) [PMID 28877994]; STUB1 (IntAct) [PMID 28877994]; STX3 (IntAct) [PMID 28877994]; STYX (BioGRID) [PMID 28675297]; SUB1 (BioGRID) [PMID 26344197]; SUGP1 (IntAct) [PMID 28877994]; SUGT1 (IntAct) [PMID 28877994]; SULF2 (BioGRID) [PMID 33961781]; SUMO2 (BioGRID) [PMID 32786267]; SYF2 (IntAct) [PMID 28502770]; SYNCRIP (IntAct/BioGRID) [PMID 22939629, 28877994]; SYNJ1 (IntAct) [PMID 28877994]; SYNPO (IntAct) [PMID 28877994]; TADA2A (BioGRID) [PMID 20508642]; TAF1 (BIND) [PMID 12808131]; TALDO1 (IntAct) [PMID 28877994]; TARDBP (IntAct) [PMID 28877994]; TBC1D2 (IntAct) [PMID 28877994]; TBC1D4 (IntAct) [PMID 28877994]; TBL1XR1 (IntAct) [PMID 28877994]; TBL2 (IntAct) [PMID 28877994]; TCEA1 (IntAct) [PMID 28877994]; TCOF1 (IntAct) [PMID 28877994].
SRRM2 interacts with TERF2 (BioGRID) [PMID 20811636]; TERF2IP (BioGRID) [PMID 34079125]; TFG (IntAct) [PMID 28877994]; TFRC (IntAct) [PMID 28877994]; TGFB1 (BioGRID) [PMID 27684187]; THG1L (IntAct) [PMID 28877994]; THOC6 (IntAct/BioGRID) [PMID 22939629, 28877994]; THRAP3 (HPRD) [PMID 16055720]; TIMM50 (IntAct) [PMID 28877994]; TIPARP (BioGRID) [PMID 35439318]; TJP1 (IntAct) [PMID 28877994]; TJP2 (IntAct/BioGRID) [PMID 16159877, 28877994]; TJP3 (IntAct) [PMID 28877994]; TLE3 (BioGRID) [PMID 37689310]; TMEM43 (IntAct) [PMID 28877994]; TMOD1 (IntAct) [PMID 28877994]; TMOD3 (IntAct) [PMID 28877994]; TMPO (IntAct/BioGRID) [PMID 28877994, 28902428]; TNIP2 (BioGRID) [PMID 27609421]; TNKS1BP1 (IntAct) [PMID 28877994]; TNRC6A (IntAct) [PMID 28877994]; TNRC6B (IntAct) [PMID 28877994]; TOM1 (IntAct) [PMID 28877994]; TOMM40 (IntAct) [PMID 28877994]; TOP1 (BioGRID) [PMID 35271311].
SRRM2 interacts with TPM1 (IntAct) [PMID 28877994]; TRA2A (IntAct/BioGRID) [PMID 26186194, 28514442]; TRA2B (BioGRID) [PMID 35831314]; TRIM26 (BioGRID) [PMID 16159877]; TRIM28 (IntAct) [PMID 28877994]; TRIM67 (BioGRID) [PMID 36215168]; TRIOBP (IntAct) [PMID 28877994]; TRIP4 (BioGRID) [PMID 27684187]; TRMT10C (BioGRID) [PMID 35831314]; TTC14 (IntAct/BioGRID) [PMID 22365833]; TUBA1B (IntAct) [PMID 28877994]; TUBA4A (BioGRID) [PMID 16159877]; TUFM (IntAct) [PMID 28877994]; TWF1 (IntAct) [PMID 28877994]; TWF2 (IntAct) [PMID 28877994]; U2AF1 (BioGRID) [PMID 22939629]; U2AF2 (BioGRID) [PMID 26641092, 33961781]; UACA (IntAct) [PMID 28877994]; UBB (IntAct) [PMID 28877994]; UBE2O (BioGRID) [PMID 36273042]; UBXN1 (IntAct) [PMID 28877994]; UFL1 (BioGRID) [PMID 32807901]; UNC45A (IntAct) [PMID 28877994]; UNK (BioGRID) [PMID 25737280]; USP42 (IntAct/BioGRID) [PMID 19615732].
SRRM2 interacts with USP5 (IntAct) [PMID 28877994]; USP7 (IntAct/BioGRID) [PMID 28877994, 36243803]; UTP14A (BioGRID) [PMID 22939629]; VCL (IntAct) [PMID 28877994]; VCP (IntAct/BioGRID) [PMID 16159877, 28877994]; VIL1 (IntAct) [PMID 28877994]; VIM (BioGRID) [PMID 16159877]; VIRMA (BioGRID) [PMID 29507755]; VPS26A (IntAct) [PMID 28877994]; VPS37B (IntAct) [PMID 28877994]; VTA1 (IntAct) [PMID 28877994]; WASHC2A (BioGRID) [PMID 35831314]; WBP11 (BioGRID) [PMID 35831314]; WDR1 (IntAct) [PMID 28877994]; WDR18 (IntAct) [PMID 28877994]; WDR5 (IntAct) [PMID 28877994]; WDR76 (BioGRID) [PMID 25817432]; WDR77 (IntAct) [PMID 28877994]; WDR82 (IntAct) [PMID 28877994]; WDTC1 (BioGRID) [PMID 37689310]; WWP2 (BioGRID) [PMID 31048545]; XAB2 (IntAct) [PMID 28502770]; XAGE1A (IntAct/BioGRID) [PMID 28514442]; XAGE1B (IntAct/BioGRID) [PMID 28514442]; XRCC1 (IntAct) [PMID 28877994].
SRRM2 interacts with XRCC5 (IntAct) [PMID 28877994]; XRCC6 (IntAct/BioGRID) [PMID 16159877, 28877994]; XRN1 (IntAct/BioGRID) [PMID 15231747, 28877994]; XRN2 (IntAct) [PMID 28877994]; YAP1 (IntAct/BioGRID) [PMID 27684187, 28877994]; YBX1 (IntAct/BioGRID) [PMID 16159877, 28877994]; YES1 (IntAct) [PMID 28877994]; YWHAB (IntAct/BioGRID/HPRD) [PMID 15324660, 17353931, 36931259]; YWHAE (IntAct/BioGRID) [PMID 16159877, 19608861, 28877994]; YWHAG (IntAct/BioGRID/HPRD) [PMID 15324660, 17353931, 28514442, 33961781, 36931259]; YWHAH (IntAct/BioGRID) [PMID 26496610, 28514442, 33961781, 36931259]; YWHAZ (IntAct) [PMID 15161933]; ZBED1 (IntAct) [PMID 28877994]; ZC3H18 (IntAct/BioGRID) [PMID 26344197, 28514442, 29298432]; ZCCHC10 (BioGRID) [PMID 33961781]; ZCCHC17 (IntAct/BioGRID) [PMID 28514442, 33961781]; ZCCHC3 (IntAct) [PMID 28877994]; ZMYND11 (BioGRID) [PMID 25263594, 35705031]; ZNF703 (IntAct) [PMID 28877994]; ZPBP (HPRD) [PMID 16055720]; ZRANB1 (BioGRID) [PMID 35944360]; ZRANB2 (BioGRID) [PMID 24981860].
SRRM2 is in a complex with ACIN1 (CORUM) [PMID 12226669]; ALYREF (CORUM) [PMID 11991638, 12226669]; AQR (CORUM) [PMID 11991638, 12226669]; BCAS2 (CORUM) [PMID 12226669]; BUD13 (CORUM) [PMID 12226669]; BUD31 (CORUM) [PMID 12226669]; CACTIN (CORUM) [PMID 11991638, 12226669]; CD2BP2 (CORUM) [PMID 12226669]; CDC40 (CORUM) [PMID 11991638, 12226669]; CDC5L (CORUM) [PMID 11991638, 12226669]; CDK12 (CORUM) [PMID 12226669]; CFAP20 (CORUM) [PMID 12226669]; CIRBP (CORUM) [PMID 12226669]; CPSF6 (CORUM) [PMID 12226669]; CRNKL1 (CORUM) [PMID 11991638, 12226669]; CTNNBL1 (CORUM) [PMID 12226669]; CWC15 (CORUM) [PMID 11991638, 12226669]; CWC22 (CORUM) [PMID 11991638, 12226669]; CWC27 (CORUM) [PMID 11991638]; DDX17 (CORUM) [PMID 12226669]; DDX23 (CORUM) [PMID 11991638, 12226669]; DDX39B (CORUM) [PMID 12226669]; DDX3X (CORUM) [PMID 12226669]; DDX41 (CORUM) [PMID 11991638, 12226669]; DDX46 (CORUM) [PMID 12226669].
SRRM2 is in a complex with DDX5 (CORUM) [PMID 11991638, 12226669]; DHX15 (CORUM) [PMID 12226669]; DHX16 (CORUM) [PMID 12226669]; DHX35 (CORUM) [PMID 11991638]; DHX38 (CORUM) [PMID 11991638, 12226669]; DHX8 (CORUM) [PMID 11991638, 12226669]; DHX9 (CORUM) [PMID 12226669]; DNAJC8 (CORUM) [PMID 12226669]; EFTUD2 (CORUM) [PMID 11991638, 12226669]; EIF4A3 (CORUM) [PMID 11991638, 12226669]; ESS2 (CORUM) [PMID 11991638, 12226669]; FRG1 (CORUM) [PMID 11991638]; GPATCH1 (CORUM) [PMID 11991638]; HNRNPA1 (CORUM) [PMID 11991638]; HNRNPA2B1 (CORUM) [PMID 11991638]; HNRNPA3 (CORUM) [PMID 11991638]; HNRNPC (CORUM) [PMID 11991638]; HNRNPF (CORUM) [PMID 11991638]; HNRNPH1 (CORUM) [PMID 11991638]; HNRNPK (CORUM) [PMID 11991638]; HNRNPM (CORUM) [PMID 11991638]; HNRNPR (CORUM) [PMID 11991638]; HNRNPU (CORUM) [PMID 11991638]; HTATSF1 (CORUM) [PMID 12226669]; IGF2BP3 (CORUM) [PMID 12226669].
SRRM2 is in a complex with IK (CORUM) [PMID 12226669]; ISY1 (CORUM) [PMID 11991638, 12226669]; LSM2 (CORUM) [PMID 11991638, 12226669]; LSM3 (CORUM) [PMID 11991638, 12226669]; LSM4 (CORUM) [PMID 12226669]; LSM6 (CORUM) [PMID 12226669]; LSM7 (CORUM) [PMID 12226669]; LUC7L3 (CORUM) [PMID 12226669]; MAGOH (CORUM) [PMID 11991638, 12226669]; MFAP1 (CORUM) [PMID 12226669]; MOV10 (CORUM) [PMID 12226669]; MTREX (CORUM) [PMID 11991638, 12226669]; NCBP1 (CORUM) [PMID 12226669]; NCBP2 (CORUM) [PMID 12226669]; NUDT21 (CORUM) [PMID 12226669]; PABPC1 (CORUM) [PMID 11991638, 12226669]; PAXBP1 (CORUM) [PMID 12226669]; PLRG1 (CORUM) [PMID 11991638, 12226669]; PNN (CORUM) [PMID 11991638]; PPIE (CORUM) [PMID 11991638, 12226669]; PPIH (CORUM) [PMID 12226669]; PPIL1 (CORUM) [PMID 11991638, 12226669]; PPIL2 (CORUM) [PMID 12226669]; PPIL3 (CORUM) [PMID 11991638, 12226669]; PPM1G (CORUM) [PMID 12226669].
SRRM2 is in a complex with PPWD1 (CORUM) [PMID 11991638, 12226669]; PRP4K (CORUM) [PMID 11991638, 12226669]; PRPF18 (CORUM) [PMID 12226669]; PRPF19 (CORUM) [PMID 11991638, 12226669]; PRPF3 (CORUM) [PMID 12226669]; PRPF31 (CORUM) [PMID 12226669]; PRPF4 (CORUM) [PMID 12226669]; PRPF40A (CORUM) [PMID 12226669]; PRPF6 (CORUM) [PMID 11991638, 12226669]; PRPF8 (CORUM) [PMID 11991638, 12226669]; PUF60 (CORUM) [PMID 12226669]; RALY (CORUM) [PMID 11991638]; RBM15 (CORUM) [PMID 12226669]; RBM17 (CORUM) [PMID 12226669]; RBM22 (CORUM) [PMID 11991638, 12226669]; RBM25 (CORUM) [PMID 12226669]; RBM39 (CORUM) [PMID 12226669]; RBM8A (CORUM) [PMID 11991638, 12226669]; RBMX (CORUM) [PMID 11991638]; RNPS1 (CORUM) [PMID 12226669]; SART1 (CORUM) [PMID 11991638, 12226669]; SF1 (CORUM) [PMID 12226669]; SF3A1 (CORUM) [PMID 11991638, 12226669]; SF3A2 (CORUM) [PMID 11991638, 12226669]; SF3A3 (CORUM) [PMID 11991638, 12226669].
SRRM2 is in a complex with SF3B1 (CORUM) [PMID 11991638, 12226669]; SF3B2 (CORUM) [PMID 11991638, 12226669]; SF3B3 (CORUM) [PMID 11991638, 12226669]; SF3B4 (CORUM) [PMID 12226669]; SF3B6 (CORUM) [PMID 12226669]; SLU7 (CORUM) [PMID 11991638, 12226669]; SMNDC1 (CORUM) [PMID 12226669]; SMU1 (CORUM) [PMID 12226669]; SNRNP200 (CORUM) [PMID 11991638, 12226669]; SNRNP27 (CORUM) [PMID 12226669]; SNRNP40 (CORUM) [PMID 11991638, 12226669]; SNRNP70 (CORUM) [PMID 10339552, 12226669]; SNRPA (CORUM) [PMID 12226669]; SNRPA1 (CORUM) [PMID 10339552, 11991638, 12226669]; SNRPB (CORUM) [PMID 11991638, 12226669]; SNRPB2 (CORUM) [PMID 11991638, 12226669]; SNRPC (CORUM) [PMID 12226669]; SNRPD1 (CORUM) [PMID 11991638, 12226669]; SNRPD2 (CORUM) [PMID 11991638, 12226669]; SNRPD3 (CORUM) [PMID 11991638, 12226669]; SNRPE (CORUM) [PMID 11991638, 12226669]; SNRPF (CORUM) [PMID 11991638, 12226669]; SNRPG (CORUM) [PMID 11991638, 12226669]; SNU13 (CORUM) [PMID 12226669]; SNW1 (CORUM) [PMID 11991638, 12226669].
SRRM2 is in a complex with SPEN (CORUM) [PMID 12226669]; SRRM1 (CORUM) [PMID 9531537, 10339552, 11991638, 12226669]; SRRT (CORUM) [PMID 12226669]; SRSF1 (CORUM) [PMID 11991638, 12226669]; SRSF11 (CORUM) [PMID 12226669]; SRSF2 (CORUM) [PMID 12226669]; SRSF3 (CORUM) [PMID 12226669]; SRSF4 (CORUM) [PMID 12226669]; SRSF5 (CORUM) [PMID 12226669]; SRSF6 (CORUM) [PMID 12226669]; SRSF7 (CORUM) [PMID 12226669]; SRSF9 (CORUM) [PMID 12226669]; SYF2 (CORUM) [PMID 11991638, 12226669]; SYNCRIP (CORUM) [PMID 11991638]; TCERG1 (CORUM) [PMID 12226669]; TFIP11 (CORUM) [PMID 11991638, 12226669]; THOC1 (CORUM) [PMID 12226669]; THOC2 (CORUM) [PMID 12226669]; THOC3 (CORUM) [PMID 12226669]; THOC5 (CORUM) [PMID 12226669]; THOC6 (CORUM) [PMID 12226669]; THOC7 (CORUM) [PMID 12226669]; TRA2B (CORUM) [PMID 10339552, 12226669]; TRIR (CORUM) [PMID 12226669]; TXNL4A (CORUM) [PMID 12226669].
SRRM2 is in a complex with U2AF1 (CORUM) [PMID 11991638, 12226669]; U2AF2 (CORUM) [PMID 12226669]; U2SURP (CORUM) [PMID 12226669]; USP39 (CORUM) [PMID 12226669]; VIRMA (CORUM) [PMID 12226669]; WBP11 (CORUM) [PMID 12226669]; WDR83 (CORUM) [PMID 11991638]; WTAP (CORUM) [PMID 12226669]; XAB2 (CORUM) [PMID 11991638, 12226669]; ZCCHC8 (CORUM) [PMID 11991638]; ZNF207 (CORUM) [PMID 12226669].